microRNA set: anterior/posterior pattern specification (GO:0009952)
Species: Gallus gallus
Database: miEAA, GO Annotations indirect mature

microRNAs (1):
- gga-miR-130a-3p
